# Pik3ip1

Organism: Mus musculus
Source: miEAA, miRTarBase mature

microRNAs (2):
- mmu-let-7b-5p
- mmu-miR-340-5p
